# adult midgut epithelium

Organism: Drosophila melanogaster
Source: FlyBase phenotype annotations (phenotypic class, or the anatomical structure affected)

Epithelial monolayer of endodermal origin, which lines the adult midgut and which is overlain by the peritrophic membrane.

Genes whose perturbation gives this phenotype (19):
- mir-958 (mir-958 stem loop): mir-958<KO> PMID:34016750
- Su(H) (Suppressor of Hairless): Su(H)<del47> (somatic clone) PMID:21965616
- kis (kismet): kis<1> (somatic clone) PMID:31112698; kis<EC1> (somatic clone) PMID:31112698; kis<LM27> (somatic clone) PMID:31112698; 1 more
- ebd1 (earthbound 1): ebd1<240> PMID:28708826; ebd1<240> (cell non-autonomous) PMID:28708826; ebd1<Df5> (cell non-autonomous) PMID:28708826
- Rnf146 (Ring finger protein 146): Rnf146<17> PMID:30796047
- Uvrag (UV-resistance associated gene): Uvrag<B21> (somatic clone) PMID:26921396; Uvrag<LL03097> (somatic clone) PMID:26921396
- Pngl (PNGase-like): Pngl<ex18> PMID:35294432
- SH3PX1 (SH3 and PX domain containing 1): SH3PX1<d1> PMID:31006650; SH3PX1<d1> (somatic clone) PMID:31006650
- sxc (super sex combs): sxc<7> PMID:35294432
- Apc (APC-like): Apc<Q8> PMID:28708826; Apc<GD1333> PMID:28708826
- mei-41 (meiotic 41): mei-41<G0221b> (somatic clone) PMID:26000719
- Sox100B (Sox100B): Sox100B<del1> (adult stage, somatic clone) PMID:32460025; Sox100B<del1> (adult stage) PMID:32460025
- Der-1 (Derlin-1): Der-1<SH1964> (somatic clone) PMID:34547438; Der-1<Δ> (somatic clone) PMID:34547438
- spen (split ends): spen<9C95> (somatic clone) PMID:30452449; spen<5> (somatic clone) PMID:30452449
- phyl (phyllopod): phyl<2366> (somatic clone) PMID:29276156; phyl<2245> (somatic clone) PMID:29276156
- Hr96 (Hormone receptor-like in 96): Hr96<+tHa> PMID:19945405; Hr96<1> PMID:19945405
- TER94 (Transitional endoplasmic reticulum 94): TER94<k15502> (somatic clone) PMID:34547438
- Snx16 (Sorting nexin 16): Snx16<Δ2> PMID:31006650
- Ets21C (Ets at 21C): Ets21C<Δ10> PMID:31167145

Further genes annotated to more specific terms (81):
- Acbp6 (Acyl-CoA binding protein 6)
- arr (arrow)
- Atg101 (Autophagy-related 101)
- Atg16 (Autophagy-related 16)
- Atg9 (Autophagy-related 9)
- aux (auxilin)
- Axn (Axin)
- brm (brahma)
- BubR1 (Bub1-related kinase)
- bun (bunched)
- Burs (Bursicon)
- cad (caudal)
- Cat (Catalase)
- CG32547 (uncharacterized protein)
- CG6420 (uncharacterized protein)
- CG9062 (uncharacterized protein)
- Chsy (Chondroitin sulfate synthase)
- cic (capicua)
- CkIalpha (Casein kinase Ialpha)
- ct (cut)
- da (daughterless)
- Dad (Daughters against dpp)
- Delta (delta)
- Diedel (diedel)
- dind (diamond)
- Dredd (Death related ced-3/Nedd2-like caspase)
- dsh (dishevelled)
- ecd (ecdysoneless)
- ft (fat)
- GATAe (GATAe)
- Gfat2 (Glutamine:fructose-6-phosphate aminotransferase 2)
- gig (gigas)
- Gmd (GDP-mannose 4,6-dehydratase)
- H (Hairless)
- hpo (hippo)
- Ilk (Integrin linked kinase)
- key (kenny)
- LanA (Laminin A)
- lin-28 (lin-28)
- Mad (Mothers against dpp)
- Madm (MLF1-adaptor molecule)
- mew (multiple edematous wings)
- mir-34 (mir-34 stem loop)
- mir-bft (bereft)
- mtd (mustard)
- mys (myospheroid)
- Myt1 (Myt1)
- N (Notch)
- Nrg (Neuroglian)
- PEK (pancreatic eIF-2alpha kinase)
- PGRP-LC (Peptidoglycan recognition protein LC)
- PGRP-SD (Peptidoglycan recognition protein SD)
- Phb1 (Prohibitin 1)
- Phb2 (Prohibitin 2)
- pie (pineapple eye)
- put (punt)
- Pvr (PDGF- and VEGF-receptor related)
- PXo (P[[i]]-sensitive XPR1 orthologue)
- Raf (Raf oncogene)
- Ras85D (Ras oncogene at 85D)
- Rel (Relish)
- Ret (Ret oncogene)
- rhea (rhea)
- rk (rickets)
- rumi (rumi)
- Sara (Smad anchor for receptor activation)
- sav (salvador)
- scb (scab)
- scny (scrawny)
- Sox21a (Sox21a)
- Src42A (Src oncogene at 42A)
- Sulf1 (Sulfated)
- Tao (Tao)
- Targ (Tarag)
- tkv (thickveins)
- trr (trithorax-related)
- Tsc1 (Tsc1)
- upd3 (unpaired 3)
- Usp12-46 (Ubiquitin-specific protease 12/46)
- wts (warts)
- yki (yorkie)

Identifier: FBbt:00007026
Parent terms: is a midgut epithelium; part of adult midgut
Child terms with annotated genes: adult posterior midgut epithelium (41); intestinal stem cell (62); adult anterior midgut epithelium (1); adult midgut epithelial cell (17); enteroblast (11)
